# deoxyinosine catabolic process (GO:0006149)

Organism: Homo sapiens
Source: miEAA, GO Annotations indirect mature

microRNAs (16):
hsa-miR-1-3p, hsa-miR-124-3p, hsa-miR-1296-5p, hsa-miR-133a-3p, hsa-miR-147a, hsa-miR-16-5p, hsa-miR-186-5p, hsa-miR-196a-5p, hsa-miR-26b-5p, hsa-miR-4504, hsa-miR-4797-5p, hsa-miR-5010-3p, hsa-miR-542-3p, hsa-miR-574-5p, hsa-miR-6818-5p, hsa-miR-6867-5p
